# PMC11034130__F2

Organism: Homo sapiens
Source: Harmonizome dataset PFOCR Pathway Figure Associations 2024
Set type: pathway
Association: protein-pathway associations extracted from figures in published literature
Measurement: association by literature curation

Lipid metabolism in tumor-infiltrating regulatory T cells: perspective to precision immunotherapy (Pathway Figure Optical Character Recognition, )

Genes (15):
- TFAM (transcription factor A, mitochondrial)
- TKT (transketolase)
- STAT4 (signal transducer and activator of transcription 4)
- CD36 (CD36 molecule (CD36 blood group))
- CTLA4 (cytotoxic T-lymphocyte associated protein 4)
- SCAP (SREBF chaperone)
- FOXP3 (forkhead box P3)
- PTEN (phosphatase and tensin homolog)
- HIF1A (hypoxia inducible factor 1 subunit alpha)
- FAS (Fas cell surface death receptor)
- FNTB (farnesyltransferase, CAAX box, subunit beta)
- FNTA (farnesyltransferase, CAAX box, subunit alpha)
- FOXO1 (forkhead box O1)
- ICOS (inducible T cell costimulator)
- GGPS1 (geranylgeranyl diphosphate synthase 1)

Study: PMC11034130
Link: https://pfocr.wikipathways.org/figures/PMC11034130__F2.html
